# ANKRD42

Organism: Homo sapiens
Source: miEAA, miRTarBase mature

microRNAs (47):
- hsa-miR-5094
- hsa-miR-940
- hsa-miR-4276
- hsa-miR-7703
- hsa-miR-2682-5p
- hsa-miR-508-5p
- hsa-miR-186-5p
- hsa-miR-6501-3p
- hsa-miR-4790-3p
- hsa-miR-34b-5p
- hsa-miR-4696
- hsa-miR-5190
- hsa-miR-885-3p
- hsa-miR-423-5p
- hsa-miR-6720-5p
- hsa-miR-449c-5p
- hsa-miR-766-3p
- hsa-miR-6856-5p
- hsa-miR-1910-3p
- hsa-miR-6893-5p
- hsa-miR-6512-3p
- hsa-miR-380-3p
- hsa-miR-6849-3p
- hsa-miR-369-5p
- hsa-miR-6813-5p
- hsa-miR-6811-3p
- hsa-miR-6808-5p
- hsa-miR-138-2-3p
- hsa-miR-873-3p
- hsa-miR-3184-5p
- hsa-miR-6758-5p
- hsa-miR-451b
- hsa-miR-6511a-5p
- hsa-miR-3130-3p
- hsa-miR-124-3p
- hsa-miR-6806-5p
- hsa-miR-1914-5p
- hsa-miR-6719-3p
- hsa-miR-6085
- hsa-miR-767-5p
- hsa-miR-1261
- hsa-miR-4793-3p
- hsa-miR-1273c
- hsa-miR-3133
- hsa-miR-3683
- hsa-miR-4432
- hsa-miR-3119
